# autosomal dominant intellectual developmental disorder 63 with macrocephaly

Organism: Xenopus tropicalis
Source: Alliance of Genome Resources disease annotations
Evidence codes: IEA electronic annotation

An autosomal dominant intellectual developmental disorder that has material basis in heterozygous mutation in the TRIO gene on chromosome 5p15.

Associated genes (1):
- trio (trio Rho guanine nucleotide exchange factor): implicated via orthology, IEA based on TRIO (Hsa)

Identifier: DOID:0061036
Synonyms: autosomal dominant mental retardation 63 with macrocephaly; MRD63
Parent terms: is a autosomal dominant intellectual developmental disorder; is a Macrocephaly
